M1 metallopeptidases
Homo sapiens, HGNC gene groups

These genes encode zinc dependent metallopeptidases in which two of the zinc ligands are histidines in a 'HEXXH' motif. The M1 family contains exopeptidases that act at the free N-terminus of polypeptides. References: PMID:21258033.

Identifier: HGNC group 1437
Parent terms: subgroup of Metallopeptidases

Members (13):
- RNPEPL1 (arginyl aminopeptidase like 1)
- AOPEP (aminopeptidase O (putative))
- LVRN (laeverin)
- TRHDE (thyrotropin releasing hormone degrading enzyme)
- LTA4H (leukotriene A4 hydrolase)
- LNPEP (leucyl and cystinyl aminopeptidase)
- ERAP2 (endoplasmic reticulum aminopeptidase 2)
- TAF2 (TATA-box binding protein associated factor 2)
- ENPEP (glutamyl aminopeptidase)
- ANPEP (alanyl aminopeptidase, membrane)
- NPEPPS (aminopeptidase puromycin sensitive)
- ERAP1 (endoplasmic reticulum aminopeptidase 1)
- RNPEP (arginyl aminopeptidase)
